Organism: Homo sapiens
Source: miEAA, miRTarBase mature

microRNAs (23):
- hsa-miR-1277-5p
- hsa-miR-192-5p
- hsa-miR-1295b-3p
- hsa-miR-5580-3p
- hsa-miR-6720-3p
- hsa-miR-6806-3p
- hsa-miR-5011-5p
- hsa-miR-6807-5p
- hsa-miR-6506-5p
- hsa-miR-600
- hsa-miR-3186-5p
- hsa-miR-5089-5p
- hsa-miR-548s
- hsa-miR-6796-3p
- hsa-miR-3928-5p
- hsa-miR-3190-5p
- hsa-miR-3926
- hsa-miR-190a-3p
- hsa-miR-5589-5p
- hsa-miR-668-5p
- hsa-miR-4252
- hsa-miR-4731-5p
- hsa-miR-619-5p

microRNA set: C2orf49
